Transcription factor: FLYWCH1 (FLYWCH-type zinc finger 1)
Species: Homo sapiens
Database: ChEA3 tissue library, liver
Content: genes co-expressed with the factor in samples of this tissue

Co-expressed genes (300):
TSC2, PKD1, E4F1, CLCN7, MAP3K10, MAPK8IP3, WDR90, RHOT2, SCX, UNKL, TAOK2, CAPN15, CACTIN, FBXL8, TELO2, PIP5K1C, SIN3B, GLI4, PLOD3, ADAMTS10, TLE5, ANO8, ZNF213, AGAP3, AP5Z1,
SH2B1, LZTR1, MIB2, RABEP2, RP11-5A19.5, BRF1, ANAPC2, GIGYF1, INTS1, ATP13A1, CSNK1D, IDUA, TMEM259, ZMIZ2, ATXN2L, GAA, GAK, BTBD2, INPP5E, FASTK, INO80E, PKD1P1, CAPN10, SAMD4B, SCAF1,
BICRA, MAU2, ZFTRAF1, ATF6B, ZNF598, TBC1D10B, XAB2, MZF1, NOL3, NPEPL1, SETD1A, TAF1C, BRAT1, MLLT1, PPP1R12C, EME2, FBRS, HDAC10, PACS2, TBC1D9B, GDI1, MAN1B1, WIZ, FHIP2B, HSF4,
ENGASE, ANKS3, MVP, TYK2, MINK1, NCKAP5L, EVI5L, TBL3, KCTD13, TAFAZZIN, ZNF865, ZDHHC8, SNAPC4, GGA1, FAM234A, MYO9B, KIFC2, LRRC14, CSNK1G2, IFT140, FCSK, DHX34, APC2, STX10, CUEDC1,
KAT2A, YJU2B, PKD1P6, INTS11, FAAP100, ABCA2, MED15, MAN2C1, HOMER3, CC2D1A, HDAC7, RNF40, SLC12A9, METRN, ZNF707, AMDHD2, PNPLA6, FBF1, MAP2K7, CIAO3, SAFB2, RTEL1-TNFRSF6B, DVL1, CTB-50L17.10, HMGXB3,
CTBP1, PLPPR2, DGKQ, TEPSIN, FAM50A, NUMBL, MAP2K2, RP11-958N24.1, SBF1, NDOR1, FBRSL1, ASIC3, NISCH, MTA1, SLC26A11, TUBGCP6, DCTN1, LENG8, ZNF282, AJM1, PPP1R37, RNF44, HSF1, TRAF7, GMEB2,
MGRN1, RFX1, SBNO2, CRTC1, EDC4, SUPT5H, MROH1, RP11-514P8.6, AXIN1, U2AF2, TPCN1, RAB40C, ASB16, PLEC, TFE3, PTPN23, NPLOC4, REXO1, PRR14, ABHD16B, MED24, TRABD, STK36, DGKZ, C1orf159,
ARFGAP1, CXXC1, ZNF142, RHBDF2, HGS, ZNF219, EXD3, CSNK1E, PLEKHM2, CIZ1, OGFR, ZNF862, DHX30, SYMPK, SIRT6, TMEM94, PIGG, LEMD2, PCSK4, SCRIB, CLASRP, CENPB, SSBP4, KLHL17, MAP3K6,
NLGN2, POLRMT, PPP2R3B, B4GALNT1, CHERP, CDC37, LZTS2, ATAD3B, CPNE7, CROCC, RNPEPL1, TAF6, FXR2, FAM229A, CRTC2, NCOR2, SIX5, FLYWCH2, GALNS, FAM193B, TECPR1, PKN1, DHX38, ZNF335, SLC38A10,
ZBTB17, SPATA20, BAG6, RBM10, LTBP4, CDIPT, BOP1, BCAR1, TMEM184B, ARHGDIA, NOC2L, UCKL1, CCDC78, DOCK6, ENTREP3, SH3GL1, NCLN, ATG4B, CAMTA2, DDX51, TNRC18, WDR24, SH3GL1P3, SH3BP5L, CNOT3,
PCED1A, LMF2, PRKD2, ZNF579, NSMF, SLC39A13, LRCH4, HDAC5, MATCAP1, NLGN3, TRMT1, TBCD, ABHD17A, ZNF316, DNAJB2, KLC2, ZBTB7B, VPS9D1, TRMT61A, EML3, APBA3, RAI1, CBX8, MBD3, NSUN5P1,
SMPD4, ATN1, NPIPA1, GLIS2, PITPNM1, CCDC9, EHMT2, IQCE, DMWD, TCF25, ABCB8, PLXNA3, EPN1, GTPBP3, EXOC3, CD2BP2, LYPD1, AL589743.1, HCFC1, RHBDL1, SDF4, MAFG, UNC45A, BORCS8-MEF2B, ZNF692
